Organism: Homo sapiens
Source: Enrichr library ProteomicsDB 2020
Set type: proteins with high abundance in a cell line or tissue by mass spectrometry
Resource: https://www.proteomicsdb.org/

Genes (324):
ABRACL, ACAD11, ACSS3, ACTR6, AGPAT2, AHDC1, ANAPC16, ANKRD27, ANKRD28, ANP32E, ANXA9, APOBEC3B, ARHGAP39, ARHGEF10L, ARL6IP1, ASPM, ASS1, ATAD2B, AURKA, AZGP1, BARD1, BCAS2, BCCIP, BOD1, BOLA1,
BRIP1, BRIX1, BSPRY, BZW2, CA8, CALML5, CASZ1, CBFA2T2, CCT7, CDK8, CENPF, CHD6, CHD7, CHDH, CKMT1B, CLIC3, COBL, COMMD5, COQ6, CPNE3, CRABP2, CRADD, CRYAB, CSNK1G1, CSNK1G3,
CSPP1, CTHRC1, CTNNA2, CYC1, DCAF13, DCP1A, DCUN1D4, DDR1, DDX17, DDX59, DEPTOR, DHRS13, DHX15, DHX35, DHX40, DHX9, DMD, DNAAF10, DNAJA4, DSP, DUSP23, E2F3, ECHS1, ECT2, EFHD1,
EGFL7, EI24, ELAVL1, ELP6, ENOSF1, EPB41L5, EPC1, EPN3, ERCC1, ERI3, ERLEC1, ERMP1, ESF1, EVI5, EXOSC4, EXPH5, FAAP100, FABP5, FANCA, FBL, FBLL1, FBXL20, FBXO11, FBXW9, FCER1G,
FH, FIGNL1, FLAD1, FPGT, FUBP3, GALC, GATAD1, GRHL2, GRK3, GTF2H3, GTF2IRD1, GTF3C4, H1-10, H1-5, HACD3, HDHD3, HEATR6, HECA, HINT3, HMGB3, HNRNPH1, HNRNPH3, HSCB, IDH2, IFRD1,
ISOC2, ITGB8, KARS1, KCTD15, KCTD9, KDM6A, KIF23, KLHL36, KRT16, KRT19, KRT23, KRT5, KRT80, LACTB2, LARP6, LATS1, LETMD1, LGALSL, LRRC14, LRRC8C, LSM4, LYST, MACROD1, MACROH2A2, MAFK,
MAL2, MANSC1, MAPT, MARF1, MCL1, MFGE8, MFN1, MKLN1, MLX, MMADHC, MOB1A, MTFR1, NAA25, NANP, NAV2, NAXE, NCOA6, NCS1, NDEL1, NDFIP1, NDUFA13, NDUFAB1, NDUFAF6, NELFCD, NFIB,
NFIX, NFYC, NHLRC3, NINJ1, NIPSNAP1, NKIRAS2, NOP56, NOP58, NOTCH3, NR2C2AP, NRP2, NSD3, NT5C2, NT5DC3, NUDCD1, NUDT19, OSTC, OTUD6B, OTUD7B, OXNAD1, PAIP1, PAK4, PARP16, PCBD2, PDCD5,
PDXK, PEX26, PFKFB2, PHF12, PHF21A, PKN2, PKP1, PLXNA2, PNPLA2, POLI, POLR1C, PPM1E, PPP1CB, PRDM10, PRDX2, PRMT3, PROM1, PRPSAP1, PRSS23, PSMD5, PSPC1, PTOV1, PTPRG, PUS10, PUS7,
PYCR3, RAB25, RAB2A, RAPH1, RBM4B, REST, RHPN2, RIC1, RIPK2, RNF121, RNF13, RNF139, RPL14, RPL22L1, RPL27A, RPL5, RPP21, RPS6KB1, RPS9, RUVBL1, RUVBL2, SAMD4B, SCAP, SCML2, SCNM1,
SENP6, SFXN4, SGK3, SH3BP5L, SHB, SIK2, SIRT6, SLC25A32, SLC25A35, SLC25A36, SLC44A2, SMUG1, SNRPD3, SNX14, SOX9, SQLE, SREBF2, SRSF3, SRSF7, STAP2, STARD13, SULF2, SYNE1, TACSTD2, TAF2,
TAF5, TAGLN2, TATDN1, TBL1XR1, TBX3, TFAP2C, THEM4, THEM6, THOC6, TMED3, TMEM181, TMEM65, TMEM68, TNRC18, TNRC6C, TOR1B, TPCN1, TRAM1, TRERF1, TRIM33, TRPS1, TTC21B, TYSND1, UBE2T, UBP1,
UBQLN4, UQCC6, UQCR11, UQCRH, USP34, USP40, USP54, VANGL1, WDR35, WRAP73, WWOX, WWTR1, XAB2, XPO5, XPOT, YY1AP1, ZBTB40, ZBTB44, ZBTB7B, ZDHHC13, ZFYVE21, ZHX1, ZNF579, ZNRF1

Set: Breast HCC-1599 PDB:200002 HCC1599 R3-1
